GO term: regulation of chemokine (C-X-C motif) ligand 2 production
Species: Canis lupus familiaris
Database: Gene Ontology annotations
Description: Any process that modulates the frequency, rate or extent of chemokine (C-X-C motif) ligand 2 production.
Identifier: GO:2000341
Synonyms: regulation of CXCL2 production; regulation of MIP-2 production; regulation of MIP2 production; regulation of SCYB2 production
Parent terms: is a regulation of chemokine production
Regulates: regulates chemokine (C-X-C motif) ligand 2 production
Child terms with annotated genes: negative regulation of chemokine (C-X-C motif) ligand 2 production (2); positive regulation of chemokine (C-X-C motif) ligand 2 production (6)
Aspect: biological process
Evidence codes: IEA electronic annotation

Genes annotated directly (1):
- F2RL1 (F2R like trypsin receptor 1): involved in, IEA

Further genes annotated to more specific terms (8):
HMGB1 MIF OAS1 OAS3 TGFB1 TIRAP TLR4 TNF
